# autoimmune disease of the nervous system

Organism: Xenopus laevis
Source: Alliance of Genome Resources disease annotations
Evidence codes: IEA electronic annotation

An autoimmune disease affecting the nervous system.

Associated genes (3):
- anxa5.S (annexin A5 S homeolog): implicated via orthology, IEA based on ANXA5 (Hsa)
- anxa5.L (annexin A5 L homeolog): implicated via orthology, IEA based on ANXA5 (Hsa)
- aldoc.L (aldolase, fructose-bisphosphate C L homeolog): implicated via orthology, IEA based on ALDOC (Hsa)

Further genes annotated to more specific terms (224):
chit1.S, edn1.L, kif5a.L, mphosph9.L, cd86.L, nog.L, gli1.L, il18.L, mmp9.S, apoa1.L, phactr2.L, chrna1.2.L, fas.S, pmp22.L, rgma.S, mag.S, aqp4.L, agt.L, mfge8.L, h6pd.S, stat4.L, bche.L, ngfr.S, klc1.S, ngfr.L,
plp1.L, edn1.S, hdac1.S, rgma.L, tshr.S, hdac1.L, col1a1.S, cd40.L, cd28.S, il18.S, tshr.L, chia.S, irf5.S, adrb2.L, cmpk2.S, il4r.S, serpine1.S, bchel.L, cntf.L, bcl2l2.L, igf2.L, sh2d2a.L, phactr2.S, apoa4.L, cxcl8a.L,
b4galt5.S, ca1.L, col1a1.L, chat.L, rnaseh2c.L, mmp19.L, cd28.L, crh.S, mmp9.2.L, crh.L, ache.S, ctsb.S, rnaseh2a.L, chat.S, cav1.S, ctss.S, ifng.S, mbp.S, esr2.L, serpine1.L, adar.S, il6.L, il21r.S, adamts14.L, rhoa.2.S,
ifih1.L, cxcl10.S, crp.2.S, cxcl8a.S, tap2.L, h6pd.L, adipoq.S, lsm11.S, gdnf.S, il1b.S, cxcl10.L, rhoa.S, ptprc.L, pnmt.S, pla2g7.L, ciita.L, cat.3.L, cnp.L, notch4.S, hsd17b4.L, kif1a.S, irf5.L, mbp.L, ifng.L, gc.S,
nog.S, bche.S, cfh.L, hcrt.L, cxcr3.L, b4galt6.S, rnaseh2b.L, pnmt.L, gstt1.L, hsp90ab1.S, itgb2.L, chrm1.L, cat.2.L, nectin2.S, rhoa.L, b4galt6.L, a2m.S, bdnf.L, gli1.S, il4r.L, ctss.L, bchel.S, agt.S, jag1.L, sox2.L,
cd36.S, acan.L, cmpk2.L, ciita.S, nefh.S, sh2d2a.S, mfge8.S, hspa8.L, adrb2.S, ndufs2.L, musk.L, hsp90ab1.L, cat.2.S, cd86.S, mhc1-uaa.L, kif1b.S, kif5a.S, shh.S, kif1b.L, shh.L, gabra3.L, ptpn22.L, klc1.L, ache.L, samhd1.L,
b4galt5.L, nefl.L, apoa1.S, faslg.L, jag1.S, samhd1.S, grn.L, cnp.S, ccl5.S, plp1.S, cat.3.S, ccl5.L, pmp22.S, il21r.L, nefh.L, cfh.S, ctla4.S, clec16a.S, tnf.S, hcrt.S, gstm1.S, chrm1.S, tnfrsf1a.S, sox2.S, igf1.L,
cav1.L, bdnf.S, polg.L, mag.L, dll1.S, acan.S, vdr.L, ctsb.L, aqp4.S, crp.L, mmp2.S, ctla4.L, il10.S, bcl2l2.S, apoa4.S, cd40.S, cat.L, nefl.S, mmp9.2.S, cd36.L, crp.4.L, vdr.S, dll1.L, prf1.L, havcr1.L,
il6.S, kif1a.L, igf2.S, clec16a.L, il1b.L, ptprc.S, cxcr3.S, tnf.L, chrna1.L, adipoq.L, tnfrsf1a.L, crp.2.L, mbl2.L, adamts14.S, musk.S, nectin2.L, gdnf.L, ndufs2.S, grm8l.S, il10.L, slc11a1.L, gstp1.L, igf1.S, faslg.S

Identifier: DOID:438
Synonyms: autoimmune disorders of the nervous system; autoimmune nervous system diseases; autoimmune nervous system disorder; nervous system autoimmune disorders; Nervous System Immune Diseases; nervous system immune disorders
Parent terms: is a autoimmune disease; is a nervous system disease
Child terms with annotated genes: Aicardi-Goutieres syndrome (8); autoimmune disease of central nervous system (177); autoimmune disease of eyes, ear, nose and throat (27); autoimmune disease of peripheral nervous system (42); Vogt-Koyanagi-Harada disease (6); Stiff-Person syndrome (1); polyradiculoneuropathy (13); central nervous system vasculitis (25)
